# PMC5069600-ANA-79-659-s001.docx-0-EGR2 EGR2

Organism: Homo sapiens
Source: Enrichr library Rummagene transcription factors
Set type: gene sets mined from supplementary tables of open-access papers
Resource: https://rummagene.com/

Genes (23):
AP4E1, ATP7A, CRYAB, DDHD2, DYNC1H1, FA2H, GJA1, GJB3, HSPB1, IFRD1, IGHMBP2, LDB3, MFN2, NGF, PDK3, PMP22, PNPLA6, SH3TC2, SIGMAR1, SLC5A7, SPG11, TTR, ZFYVE26

Study: PMC5069600
